Organism: Homo sapiens
Source: Harmonizome dataset GeneRIF Biological Term Annotations
Set type: biological term
Association: gene-biological term associations from literature-supported statements describing functions of genes
Measurement: association by literature curation

Genes (28):
ADA, ALK, ANXA2, BAD, BAK1, CCN2, CEACAM5, CRP, CTHRC1, CTNNB1, CXCL12, CXCR4, EGFR, HGF, MET, MGMT, MUC16, MUC2, NTN4, PARK7, REG1A, RPS6KB1, SCGB2A2, SPINT2, TGFB1,
TP53, TRIM28, ZEB2

Set: carcinomatosis
